POU2AF1
Homo sapiens, Harmonizome dataset Pathway Commons Protein-Protein Interactions

POU class 2 associating factor 1.  (NCBI Entrez Gene Database, 5450)

Link: http://www.ncbi.nlm.nih.gov/gene/5450
Set type: interacting protein
Association: protein-protein associations from low-throughput or high-throughput protein-protein interaction data
Measurement: association by data aggregation

Genes (19):
SLC22A1, POU2F2, POU2F1, MSX2, RHOXF2, SYK, SIAH2, SIAH1, SMAD2, GATA2, GTF2I, GTF2H1, SUB1, HOXC4, XRCC6, PAX8, SLC22A2, XRCC5, NAB1
